Organism: Homo sapiens
Source: Gene Ontology annotations
Aspect: biological process
Evidence codes: IDA direct assay; IGI genetic interaction; IMP mutant phenotype; ISS sequence or structural similarity

Genes annotated directly (6):
- ABHD10 (abhydrolase domain containing 10, depalmitoylase): involved in, IDA PMID:31740833
- ABHD17A (abhydrolase domain containing 17A, depalmitoylase): involved in, IGI with ABHD17B, ABHD17C PMID:26701913; IMP PMID:26701913
- ABHD17B (abhydrolase domain containing 17B, depalmitoylase): involved in, IGI with ABHD17C, ABHD17A PMID:26701913; IMP PMID:26701913
- ABHD17C (abhydrolase domain containing 17C, depalmitoylase): involved in, IGI with ABHD17B, ABHD17A PMID:26701913; IMP PMID:26701913
- LYPLA1 (lysophospholipase 1): involved in, IDA PMID:19439193; IMP PMID:27481942
- PPT1 (palmitoyl-protein thioesterase 1): involved in, IDA PMID:10658183; IDA PMID:10737604; ISS

GO term: protein depalmitoylation
The removal of palymitoyl groups from a lipoprotein.
Identifier: GO:0002084
Parent terms: is a protein deacylation; is a lipoprotein catabolic process; is a macromolecule depalmitoylation
